# small intestine mucosa

Organism: Mus musculus
Source: Alliance of Genome Resources curated wild-type expression
Aspect: anatomical structure

Genes expressed here (13):
- M6pr (mannose-6-phosphate receptor, cation dependent): (TS25, RNA in situ) PMID:1319896
- Igf2r (insulin-like growth factor 2 receptor): (TS25, RNA in situ) PMID:1319896
- Jag2 (jagged 2): (TS26, RNA in situ) PMID:12617809
- Dll4 (delta like canonical Notch ligand 4): (TS26, RNA in situ) PMID:12617809
- Calca (calcitonin/calcitonin-related polypeptide, alpha): (TS28, immunohistochemistry) PMID:16142452; (TS27, immunohistochemistry) PMID:16142452
- Tlr4 (toll-like receptor 4): (TS28, western) PMID:19109197
- Cd2ap (CD2-associated protein): (TS28, immunohistochemistry) PMID:18177421; (TS25, immunohistochemistry) PMID:18177421
- Trpv1 (transient receptor potential cation channel, subfamily V, member 1): (TS27, immunohistochemistry) PMID:16142452; (TS28, immunohistochemistry) PMID:16142452
- Tlr9 (toll-like receptor 9): (TS28, RT-PCR) PMID:19109197; (TS28, western) PMID:19109197
- Notch4 (notch 4): (TS26, RNA in situ) PMID:12617809
- Il6 (interleukin 6): (TS28, RT-PCR) PMID:19109197
- Mfng (MFNG O-fucosylpeptide 3-beta-N-acetylglucosaminyltransferase): (TS26, RNA in situ) PMID:12617809
- Jag1 (jagged 1): (TS26, RNA in situ) PMID:12617809

Further genes annotated to more specific terms (166):
Abcf1, Acvr1, Adgre1, Aldh1a1, Aldh1a3, Alox5, Apob, Appl2, Arf6, Asah2, Aspm, Atp1a1, Atp1b1, Axl, Bcam, Bco1, Bmp7, Bmpr1a, Bmpr2, Ca12, Cck, Ccn2, Ccn5, Cdh1, Cdh4,
Cdkn1a, Cdx1, Cdx2, Ceacam1, Chga, Clu, Col23a1, Creb3l3, Csrp2, Ctnna1, Ctnnb1, Dclk1, Dll1, Dsc2, Epcam, Extl3, Ezr, Fgf9, Fgfbp1, Fgfr2, Fn1, Fosl2, Foxa1, Foxa2, Gata4,
Gata6, Gdnf, Ghrl, Gip, Gja1, Gnat3, Gpa33, Gpx7, Grp, Grpr, Gsn, Hes1, Hes5, Hes6, Hes7, Hint1, Hltf, Hnf4a, Hnf4g, Hoxd1, Il7, Isl1, Itga2, Itgb1, Itln1,
Klf5, Kras, Krt19, Lama1, Lamb2, Lamc2, Lcp1, Lfng, Lgals9, Lgr4, Lgr5, Liph, Lmo4, Lyz1, Lyz2, Malrd1, Map3k7, Mdk, Mir200b, Mir205hg, Mki67, Mrc1, Mrtfa, Msi1, Muc2,
Mxd1, Myh14, Myh9, Myo1a, Myo7a, Ndrg2, Nedd1, Neurog3, Nfe2l2, Nherf1, Notch1, Notch2, Notch3, Ocln, Pam16, Parp14, Parp9, Pcna, Pde11a, Pde2a, Pdx1, Pla2g1b, Plagl2, Pls1, Pls3,
Pou2f3, Psap, Ptpn18, Ptprh, Qsox1, Rbm19, Rbm8a2, Reg1, Reg3b, Reg3g, Rfng, Rgma, Rras2, Saa1, Sbds, Sct, Sema4g, Shh, Shroom2, Slc10a2, Slc1a4, Slc4a10, Smad3, Sp1, Spink1,
Spry2, Sst, Stau1, Stk16, Syt1, Tacstd2, Tfec, Tff3, Tjp1, Tmprss15, Tmprss2, Tnc, Tnmd, Vil1, Vsir, Zeb1

Identifier: EMAPA:35780
Parent terms: part of intestine mucosa; part of small intestine wall
Child terms with annotated genes: jejunum mucosa (24); duodenum mucosa (67); ileum mucosa (20); small intestine epithelium (162); small intestine lamina propria (16); small intestine muscularis mucosa (1)
